Organism: Gallus gallus
Source: miRDB v6.0
Method: targets predicted by MirTarget, scored from 50 to 100; a score above 80 is most likely real

Predicted targets, score 80 to 90 (20):
ABCB9, ACCSL, ARSK, BRD1, CHRNA8, GUCY1B3, IQCE, IRX5, LXN, MBNL1, MTHFD2, MYH9, NCOA2, ONECUT2, PRDM5, S100Z, SUCLA2, SYT1, TANK, TRUB2

Predicted targets, score 90 to 100 (7):
- VPS54 (VPS54 subunit of GARP complex)
- AJAP1 (adherens junctions associated protein 1)
- JAG1 (jagged canonical Notch ligand 1)
- KIAA0232 (KIAA0232)
- KREMEN1 (kringle containing transmembrane protein 1)
- TRIL (TLR4 interactor with leucine rich repeats)
- DYNC1H1 (dynein cytoplasmic 1 heavy chain 1)

Transcript models since retired from RefSeq, score 80 or more (22):
XM_015282673, XM_015297071, XM_015291161, XM_003641757, XM_015281947, XM_015281945, XM_004946278, XM_015281946, XM_015278775, XM_015281944, XM_015295599, XM_015291885, XM_015297072, XM_015295597, XM_015281943, XM_015278844, XM_015295598, XM_015279563, XM_015295600, XM_015278728, XM_015278687, XM_015278895

microRNA: gga-miR-214b-5p
